microRNA set: cannabinoid biosynthetic process (GO:1901696)
Species: Mus musculus
Database: miEAA, GO Annotations indirect mature

microRNAs (2):
- mmu-miR-3473c
- mmu-miR-3059-5p
